Organism: Mus musculus
Source: miEAA, GO Annotations indirect mature

microRNAs (13):
mmu-miR-7b-5p, mmu-miR-30e-5p, mmu-miR-34b-5p, mmu-miR-466a-5p, mmu-miR-466k, mmu-miR-1187, mmu-miR-3062-5p, mmu-miR-466i-5p, mmu-miR-425-5p, mmu-miR-466l-5p, mmu-miR-466d-5p, mmu-miR-466p-5p, mmu-miR-466e-5p

microRNA set: tachykinin receptor signaling pathway (GO:0007217)
